# PMC9301135-DataSheet1.xlsx-up Matrisome Genes TF pert-Unnamed 5

Organism: Homo sapiens
Source: Enrichr library Rummagene signatures
Set type: gene sets mined from supplementary tables of open-access papers
Resource: https://rummagene.com/

Labelled up (14):
CCN4, IGFBP2, TGM2, EGLN2, ADAM7, DPT, NTNG2, ADAMTS15, CLEC14A, MEGF10, FGF12, TNFSF8, SCUBE1, ANXA11

Study: PMC9301135
